POU3F4 (POU class 3 homeobox 4)
Homo sapiens, ChEA3 tissue library, endocrine glands

Content: genes co-expressed with the factor in samples of this tissue

Co-expressed genes (300):
MRPS16P3 CH507-152C13.3 DEFB125 MROH2A RP11-373N24.2 CCNP RP11-656G20.1 RP11-416H1.1 AC006548.19 AP002530.2 GRAMD2A C2CD4C APOBEC3AP1 RP11-50B3.1 HLA-Z FTH1P27 C3orf22 OR7E90P OTOS NPS PPARG RPL12P47 LCE1D LCE1A OR13Z1P
RP11-554D14.5 RP11-1396O13.22 ABCB10P1 KRTAP4-12 CYP4F10P PGBD4P2 RP11-46B11.2 OR51A9P RP11-401F2.2 EIF1P5 LCE1C KRT8P17 BNIP3P19 AC093698.4 NPVF PRAMEF2 RP11-404F10.5 RP11-707E21.1 GALP KPLCE AC073072.6 AC073325.2 COX8C TLDC2 GCGR
CHIAP3 RP11-432M8.8 DNM1P17 FRG2GP TNP2 RP11-776A13.2 RP11-290D2.5 HIGD1AP8 RP11-1057N3.2 OR5B17 CHIA YAP1P2 AF228730.8 CRYBA4 RP11-160N1.8 YBX2P1 HMGN3P1 RP11-467L13.4 GS1-388B5.2 NUTF2P4 RP11-351O2.2 RP11-20D14.4 CBX3P7 VWA3A SUMO2P18
RP11-15E18.3 RP11-101K23.1 MTND4P31 RP11-59O2.1 AC005786.3 RP11-98L5.4 SERPINA13P CDH12P1 CDH12P3 RP11-974F13 AC092570.4 CCDC140 RP1-241P17.7 RP11-216P16.6 EIF4E2P2 RP4-640E24.1 OR56B1 ZDHHC11B OR7E36P RP11-339D20.1 DIS3L2P1 RP11-553E24.1 AC073135.2 KYNUP1 MRPL22P1
NDUFA5P4 RP11-734C14.2 DPPA5P2 KRT35 IGLCOR22-2 EIF4A1P3 CRYAA PRAMEF8 UQCRFS1P2 IL31 RP11-77P16.1 RP1-59B16.1 KRT18P1 AC079354.6 RP11-432M8.9 MZT1P2 RP11-622O11.5 NANOGP7 AC011515.2 OR10G4 APOOP4 SLC25A1P4 RP11-498M14.1 AC079150.2 RP5-1052M9.1
RP11-616K6.1 RPS15AP5 UMOD MTND4P28 PGLYRP2 RPL39P CTC-512J14.1 RP11-504P24.5 TRBJ2-3 RP11-1281K21.3 KRT125P AC019084.7 PAGE3 RP11-798K23.3 RP11-466J24.1 RP11-751K21.1 BPIFA2 VN1R35P GRXCR2 CTD-3141N22.1 SULT6B1 PCNAP4 RP11-812E19.12 OTOL1 RP11-586D5.3
KRT8P49 SPMIP10 LCE3D RP1-137F1.3 RPL26P34 LORICRIN MLN RP11-291C6.1 RP11-788A1.1 HTR5A RP11-366M4.14 RBPJP2 CDH12P4 RP4-581O6.1 RP3-477M7.6 RP11-53M11.5 BRD7P6 RP11-336N8.2 PDYN FTHL18P PGF CYCSP32 RP11-328P23.2 OR9S24P IFITM8P
MTND4LP22 SCNN1G OR10N1P CYCSP8 OR10G7 RP11-62C3.10 SUMO1P1 RP11-667M19.5 RP11-345J4.6 MT1CP RP1-159A19.3 U82670.9 RPS4XP23 HES3 AP000619.5 RP11-626A5.2 RPL19P1 RP11-270L13.1 OR10D5P NIFKP8 MIOXP1 BNIP3P23 BHLHE23 MTCO2P9 IGLVIVOR22-1
TARDBPP2 AL445183.1 SLC44A4 GS1-111G14.1 SDCBP2 CCDC70 RP5-1003J2.4 RP11-249C24.12 RPS14P7 OR51A7 HMGB3P26 HYAL6P RPL26P20 RPL21P38 RP11-517B11.6 RP3-522D1.2 CYP4F12 KRT18P48 MTND4LP1 RP11-511I11.1 PTP4A1P2 CH17-333M13.1 C6orf15 RP11-131M6.3 MEMO1P4
SLC27A4 CLCNKA RP11-747H12.1 RP11-15H20.2 RP11-366M4.12 RP11-169D4.3 CTC-459F4.8 DPPA5P4 RP3-418A9.3 ECM1P2 OR5BA1P CNR1 COX6CP2 CTD-2206G10.2 SCNN1B KRT31 RPL17P37 RP11-39H3.1 AC093850.1 RP11-54O7.10 RP13-122B23.9 RPL5P19 SOFU1 CTD-2218G20.1 KRT8P22
GKN2 RP11-686D22.2 RP11-447E20.1 MTND4P7 RP11-74D3.2 CICP20 OPTC OR11H2 CYLC1 KRT18P56 RP1-15D7.1 RP11-50I19.1 UNC93B5 VN1R7P RP11-157D18.2 CTD-2062O1.1 RP1-34B20.19 RP11-69L16.6 GZMOP CTD-3030D20.1 RP11-216M21.9 RPL7P40 RP11-431K24.2 VN1R6P RP11-639E23.1
SLC25A6P6 OR51A5P RAB28P3 IFNA5 CCL3P1 RIMS4 RPSAP71 TRGV5P RPL30P16 OR1L1 LCE3A RP11-567B20.2 AC152010.1 C1orf94 F5 CYP2C60P RP11-296I10.5 OR5BD1P MESTP2 OLIG2 GXYLT1P1 ZNF519P1 CTC-320C6.1 KRTAP19-8 AC068831.17
